Organism: Homo sapiens
Source: Harmonizome dataset GeneSigDB Published Gene Signatures
Set type: PubMedID
Association: gene-PubMedID associations by PubMedID of publication reporting gene signature
Measurement: association by data aggregation

Genes (51):
- ADH7 (alcohol dehydrogenase 7 (class IV), mu or sigma polypeptide)
- ALDH3A1 (aldehyde dehydrogenase 3 family member A1)
- ALDH9A1 (aldehyde dehydrogenase 9 family member A1)
- APOD (apolipoprotein D)
- AQP3 (aquaporin 3 (Gill blood group))
- AQP5 (aquaporin 5)
- CEACAM1 (CEA cell adhesion molecule 1)
- CEACAM5 (CEA cell adhesion molecule 5)
- CEACAM6 (CEA cell adhesion molecule 6)
- CEL (carboxyl ester lipase)
- CLEC3B (C-type lectin domain family 3 member B)
- CLU (clusterin)
- COX6A2 (cytochrome c oxidase subunit 6A2)
- ECM1 (extracellular matrix protein 1)
- EMP1 (epithelial membrane protein 1)
- FHL1 (four and a half LIM domains 1)
- GMDS (GDP-mannose 4,6-dehydratase)
- GNE (glucosamine (UDP-N-acetyl)-2-epimerase/N-acetylmannosamine kinase)
- HLA-DQB1 (major histocompatibility complex, class II, DQ beta 1)
- HOPX (HOP homeobox)
- IL1RN (interleukin 1 receptor antagonist)
- KRT13 (keratin 13)
- KRT15 (keratin 15)
- KRT4 (keratin 4)
- LILRB1 (leukocyte immunoglobulin like receptor B1)
- MAL (mal, T cell differentiation protein (MAL blood group))
- MSMB (microseminoprotein beta)
- MUC4 (mucin 4, cell surface associated)
- MYH11 (myosin heavy chain 11)
- MYH2 (myosin heavy chain 2)
- MYL1 (myosin light chain 1)
- NBEAL2 (neurobeachin like 2)
- NUCB2 (nucleobindin 2)
- PGD (phosphogluconate dehydrogenase)
- PLA2G2A (phospholipase A2 group IIA)
- PPL (periplakin)
- PSCA (prostate stem cell antigen)
- PTGDS (prostaglandin D2 synthase)
- PTN (pleiotrophin)
- S100P (S100 calcium binding protein P)
- SCEL (sciellin)
- SELENBP1 (selenium binding protein 1)
- SFRP1 (secreted frizzled related protein 1)
- SLN (sarcolipin)
- SLURP1 (secreted LY6/PLAUR domain containing 1)
- SMAGP (small cell adhesion glycoprotein)
- SPINK5 (serine peptidase inhibitor Kazal type 5)
- TFF3 (trefoil factor 3)
- TGM3 (transglutaminase 3)
- UGT1A1 (UDP glucuronosyltransferase family 1 member A1)
- ZNF185 (zinc finger protein 185 with LIM domain)

Gene list: 14676830-Table3
Study: PMID:14676830
Link: http://genesigdb.org/genesigdb/signaturedetail.jsp?signatureId=14676830-Table3
